Relations of Homo sapiens RMND5A in curated interaction databases, through Pathway Commons

RMND5A interacts with ADAMTS1 (BioGRID) [PMID 33961781]; ADAR (BioGRID) [PMID 29911972]; AGMAT (BioGRID) [PMID 26186194]; ALDOA (BioGRID) [PMID 29911972]; AP1B1 (BioGRID) [PMID 29911972]; APP (BioGRID) [PMID 21832049]; ARID1A (BioGRID) [PMID 29911972]; ARMC8 (IntAct/BioGRID) [PMID 26186194, 27173435, 28514442, 29911972, 33961781, 34647674]; ATXN1 (IntAct) [PMID 32814053]; BAG2 (BioGRID) [PMID 29911972]; BAG5 (BioGRID) [PMID 29911972]; BAG6 (BioGRID) [PMID 29911972]; BIRC6 (BioGRID) [PMID 29911972]; BMP1 (IntAct/BioGRID) [PMID 28514442, 33961781]; CBFA2T3 (BioGRID) [PMID 33961781]; CCAR2 (BioGRID) [PMID 29911972]; CCDC120 (IntAct/BioGRID) [PMID 28514442, 33961781]; CDK1 (BioGRID) [PMID 29911972]; CDKN3 (BioGRID) [PMID 29911972]; CHRDL2 (BioGRID) [PMID 33961781]; CNOT1 (BioGRID) [PMID 29911972]; COQ4 (BioGRID) [PMID 33961781]; CORO2A (BioGRID) [PMID 33961781]; CRIPTO (IntAct/BioGRID) [PMID 26186194, 28514442, 33961781]; CUL4B (BioGRID) [PMID 29911972].
RMND5A interacts with DDB1 (BioGRID) [PMID 29911972]; DDX39B (BioGRID) [PMID 29911972]; DDX5 (IntAct/BioGRID) [PMID 27173435, 29911972]; DISC1 (IntAct) [PMID 31413325]; EFHC2 (IntAct/BioGRID) [PMID 27173435]; EGLN3 (BioGRID) [PMID 26972000]; EIF3M (BioGRID) [PMID 29911972]; EMILIN3 (BioGRID) [PMID 33961781]; EPB41L5 (BioGRID) [PMID 33961781]; EPPK1 (BioGRID) [PMID 29911972]; FASN (BioGRID) [PMID 29911972]; GCG (BioGRID) [PMID 33961781]; GCH1 (IntAct/BioGRID) [PMID 30833792]; GDF15 (IntAct/BioGRID) [PMID 28514442, 33961781]; GDNF (BioGRID) [PMID 26186194]; GEMIN4 (BioGRID) [PMID 29911972]; GET4 (BioGRID) [PMID 29911972]; GID4 (IntAct/BioGRID) [PMID 26186194, 27173435, 28514442, 29911972, 31285494, 33961781]; GID8 (IntAct/BioGRID) [PMID 17467196, 26186194, 27173435, 28514442, 29911972, 32296183 and 1 more]; GLIPR1L2 (BioGRID) [PMID 26186194]; GNLY (BioGRID) [PMID 33961781]; GPS2 (BioGRID) [PMID 26186194]; H2BC1 (IntAct) [PMID 28514442]; HBP1 (BioGRID) [PMID 26186194, 29911972, 33961781]; HLA-DPB1 (BioGRID) [PMID 26186194, 33961781].
RMND5A interacts with HNRNPM (BioGRID) [PMID 29911972]; HNRNPUL1 (BioGRID) [PMID 29911972]; HNRNPUL2 (BioGRID) [PMID 29911972]; HSPA1A (BioGRID) [PMID 29911972]; HSPA1B (BioGRID) [PMID 29911972]; HSPA2 (BioGRID) [PMID 29911972]; HSPA4L (BioGRID) [PMID 29911972]; HSPA7 (BioGRID) [PMID 29911972]; HSPH1 (BioGRID) [PMID 29911972]; HTRA2 (IntAct/BioGRID) [PMID 26186194, 28514442, 29911972, 33961781]; HUWE1 (BioGRID) [PMID 29911972]; IKZF1 (IntAct/BioGRID) [PMID 28514442, 33961781]; INSL6 (IntAct/BioGRID) [PMID 28514442, 33961781]; INSYN1 (BioGRID) [PMID 33961781]; IRS4 (BioGRID) [PMID 29911972]; JPH4 (IntAct/BioGRID) [PMID 28514442, 33961781]; KCTD6 (BioGRID) [PMID 33961781]; KDM1A (BioGRID) [PMID 29911972]; KIAA1217 (BioGRID) [PMID 29911972]; KRT72 (BioGRID) [PMID 29911972]; KRT8 (BioGRID) [PMID 29911972]; LAD1 (BioGRID) [PMID 33961781]; LAMTOR1 (BioGRID) [PMID 34079125]; LAP3 (BioGRID) [PMID 29911972]; LECT2 (BioGRID) [PMID 33961781].
RMND5A interacts with LGALS3BP (BioGRID) [PMID 29911972]; LILRB4 (BioGRID) [PMID 33961781]; LY6H (BioGRID) [PMID 33961781]; MAEA (IntAct/BioGRID) [PMID 17467196, 26186194, 27173435, 28514442, 29911972, 33184430 and 1 more]; MAML1 (IntAct/BioGRID) [PMID 27173435]; MAP1B (BioGRID) [PMID 29911972]; MCM7 (BioGRID) [PMID 29911972]; MEOX2 (IntAct/BioGRID) [PMID 25416956]; MKLN1 (IntAct/BioGRID) [PMID 17467196, 26186194, 27173435, 28514442, 29911972, 33961781]; MMP7 (BioGRID) [PMID 26186194]; MRM2 (BioGRID) [PMID 33961781]; MRPL18 (BioGRID) [PMID 33961781]; MRPL39 (BioGRID) [PMID 29911972]; MRPL4 (IntAct/BioGRID) [PMID 26186194, 28514442, 33961781]; MRPS24 (BioGRID) [PMID 33961781]; MYH14 (BioGRID) [PMID 29911972]; MYO6 (BioGRID) [PMID 29911972]; NAP1L1 (BioGRID) [PMID 29911972]; NCAPD2 (BioGRID) [PMID 29911972]; NDUFS6 (IntAct/BioGRID) [PMID 28514442, 33961781]; NDUFV1 (IntAct) [PMID 32814053]; NEU1 (BioGRID) [PMID 29911972]; NMB (BioGRID) [PMID 33961781]; NME2 (BioGRID) [PMID 33961781]; NOLC1 (BioGRID) [PMID 29911972].
RMND5A interacts with PBRM1 (BioGRID) [PMID 29911972]; PDHB (BioGRID) [PMID 26186194]; PGAM5 (BioGRID) [PMID 29911972]; PIGT (IntAct/BioGRID) [PMID 28514442, 33961781]; PKP2 (BioGRID) [PMID 29911972]; PLEKHA4 (BioGRID) [PMID 31091453]; POLR2B (BioGRID) [PMID 29911972]; PRG2 (IntAct/BioGRID) [PMID 26186194, 28514442, 33961781]; PRG3 (IntAct/BioGRID) [PMID 28514442, 33961781]; PRICKLE3 (IntAct/BioGRID) [PMID 28514442, 33961781]; PRKDC (BioGRID) [PMID 29911972]; PRKN (BioGRID) [PMID 35509820]; PRMT5 (BioGRID) [PMID 29911972]; PRRC2C (BioGRID) [PMID 29911972]; PSMA4 (BioGRID) [PMID 29911972]; PSMB2 (BioGRID) [PMID 29911972]; PSMB3 (BioGRID) [PMID 29911972]; PSMB7 (BioGRID) [PMID 29911972]; PSMC5 (BioGRID) [PMID 29911972]; PSMD1 (BioGRID) [PMID 29911972]; PSMD12 (BioGRID) [PMID 29911972]; PSME1 (BioGRID) [PMID 29911972]; PSME3 (BioGRID) [PMID 29911972]; PTPN14 (BioGRID) [PMID 27432908]; PTPN21 (BioGRID) [PMID 27432908].
RMND5A interacts with QPCT (BioGRID) [PMID 29911972]; RAB8A (IntAct/BioGRID) [PMID 27173435]; RANBP10 (IntAct/BioGRID) [PMID 26186194, 27173435, 28514442, 29911972, 33961781, 35271311]; RANBP9 (IntAct/BioGRID) [PMID 17467196, 26186194, 27173435, 28514442, 29911972, 31285494 and 5 more]; RMND5B (IntAct/BioGRID) [PMID 27173435, 28514442, 33961781]; RPL23A (BioGRID) [PMID 29911972]; RPL3 (BioGRID) [PMID 29911972]; RPL31 (BioGRID) [PMID 29911972]; RPS15A (BioGRID) [PMID 29911972]; RPS6 (BioGRID) [PMID 29911972]; SEC13 (BioGRID) [PMID 29911972]; SECISBP2L (IntAct/BioGRID) [PMID 27173435]; SFRP2 (BioGRID) [PMID 26186194]; SGTA (BioGRID) [PMID 29911972]; SKI (IntAct/BioGRID) [PMID 28514442, 29911972, 33961781]; SLCO1A2 (BioGRID) [PMID 28514442, 33961781]; SLFN11 (BioGRID) [PMID 29911972]; SMAD9 (BIND/IntAct/BioGRID/HPRD) [PMID 15231748]; SOX2 (IntAct/BioGRID) [PMID 23667531]; SPON1 (BioGRID) [PMID 33961781]; SQSTM1 (BioGRID) [PMID 29911972]; STUB1 (BioGRID) [PMID 29911972]; SUPT6H (BioGRID) [PMID 29911972]; TARDBP (IntAct) [PMID 32814053]; TCEAL9 (IntAct/BioGRID) [PMID 26186194, 28514442, 33961781].
RMND5A interacts with TENT4A (IntAct/BioGRID) [PMID 26186194, 28514442, 33961781]; TFRC (BioGRID) [PMID 29911972]; TGFB1 (BioGRID) [PMID 26186194]; TIGD5 (IntAct/BioGRID) [PMID 28514442, 33961781]; TIMM50 (BioGRID) [PMID 29911972]; TNNT1 (BioGRID) [PMID 33961781]; UBL4A (BioGRID) [PMID 29911972]; UBR4 (BioGRID) [PMID 29911972]; UBR5 (BioGRID) [PMID 29911972]; UFL1 (BioGRID) [PMID 32807901]; USP11 (BioGRID) [PMID 29911972]; VIRMA (BioGRID) [PMID 29507755]; VKORC1 (BioGRID) [PMID 21103663]; VWA8 (BioGRID) [PMID 29911972, 33961781]; WARS2 (IntAct/BioGRID) [PMID 26186194, 28514442, 33961781]; WDR26 (IntAct/BioGRID) [PMID 26186194, 27173435, 28514442, 29911972, 31285494, 33961781]; WFS1 (IntAct) [PMID 32814053]; WNK1 (BioGRID) [PMID 29911972, 33184430]; WNK4 (BioGRID) [PMID 33184430]; WNT10A (BioGRID) [PMID 33961781]; WWC1 (BioGRID) [PMID 28720576]; YPEL5 (IntAct/BioGRID) [PMID 26186194, 26496610, 27173435, 28514442, 29911972, 33961781]; ZCCHC14 (BioGRID) [PMID 26186194, 33961781]; ZCCHC2 (IntAct) [PMID 28514442]; ZMYND19 (IntAct/BioGRID) [PMID 26186194, 28514442, 29911972, 33961781].
RMND5A interacts with ZRANB1 (BioGRID) [PMID 33853758].
RMND5A is in a complex with ARMC8 (IntAct/CORUM) [PMID 14681455, 17467196, 33905682, 35682545]; GID4 (IntAct) [PMID 14681455, 33905682, 35682545]; GID8 (IntAct) [PMID 14681455, 33905682, 35682545]; MAEA (IntAct/CORUM) [PMID 14681455, 17467196, 33905682, 35682545]; MKLN1 (IntAct/CORUM) [PMID 14681455, 17467196, 33905682, 35682545]; RANBP10 (IntAct) [PMID 14681455, 33905682, 35682545]; RANBP9 (IntAct/CORUM) [PMID 14681455, 17467196, 33905682, 35682545]; WDR26 (IntAct) [PMID 14681455, 33905682, 35682545]; YPEL5 (IntAct) [PMID 14681455, 33905682, 35682545].